Camptodactyly Of Toe
Homo sapiens, Harmonizome dataset DisGeNET Gene-Disease Associations

Camptodactyly is a painless flexion contracture of the proximal interphalangeal (PIP) joint that is usually gradually progressive. This term refers to camptodactyly of one or more toes. (Human Phenotype Ontology, HP_0001836)

Link: https://www.disgenet.org/browser/0/1/0/C4021774
Set type: disease
Association: gene-disease associations curated from genetic association studies
Measurement: genetic association by data aggregation from genome-wide association and other genetic association studies

Genes (9):
CHRNG, FBN2, FGFR3, FHL1, FLNA, MMP2, PHF6, PIEZO2, SCARF2
